arginine catabolic process
Homo sapiens, Harmonizome dataset GO Biological Process Annotations 2025

The chemical reactions and pathways resulting in the breakdown of arginine, 2-amino-5-(carbamimidamido)pentanoic acid. (Gene Ontology, GO_0006527)

Link: http://amigo.geneontology.org/amigo/term/GO:0006527
Set type: biological process
Association: gene-biological process associations from curated gene annotations
Measurement: association by literature curation

Genes (7):
- NANOS3 (nanos C2HC-type zinc finger 3)
- NANOS2 (nanos C2HC-type zinc finger 2)
- TINAGL1 (tubulointerstitial nephritis antigen like 1)
- OAT (ornithine aminotransferase)
- DDAH1 (dimethylarginine dimethylaminohydrolase 1)
- ARG2 (arginase 2)
- NANOS1 (nanos C2HC-type zinc finger 1)
